hemangioma
Homo sapiens, DISEASES (Jensen lab), knowledge channel; confidence from 1 to 5

A cardiovascular organ benign neoplasm that has material basis in endothelial cells that line blood vessels and is characterized by increased number of normal or abnormal vessels filled with blood.

Identifier: DOID:255
Synonyms: angioma; chorangioma; chorangiomas; hemangiomas
Parent terms: is a cell type benign neoplasm; is a cardiovascular organ benign neoplasm; is a Vascular Tissue Neoplasms
Child terms with annotated genes: Cowden syndrome 1 (9); Sturge-Weber syndrome (2); arteriovenous malformation (1); capillary hemangioma (1); cavernous hemangioma (3); central nervous system hemangioma (3); hemangioblastoma (1)

Genes annotated directly (1):
- VHL (von Hippel-Lindau tumor suppressor): confidence 5, MedlinePlus

Further genes annotated to more specific terms (15):
- SEC23B (SEC23 homolog B, COPII component)
- SDHC (succinate dehydrogenase complex subunit C)
- PIK3CA (phosphatidylinositol-4,5-bisphosphate 3-kinase catalytic subunit alpha)
- SDHD (succinate dehydrogenase complex subunit D)
- WWP1 (WW domain containing E3 ubiquitin protein ligase 1)
- AKT1 (AKT serine/threonine kinase 1)
- PTEN (phosphatase and tensin homolog)
- PDCD10 (programmed cell death 10)
- SDHB (succinate dehydrogenase complex iron sulfur subunit B)
- GNAQ (G protein subunit alpha q)
- KRIT1 (KRIT1 ankyrin repeat containing)
- TEK (TEK receptor tyrosine kinase)
- LIFR (LIF receptor subunit alpha)
- CCM2 (CCM2 scaffold protein)
- KLLN (killin, p53 regulated DNA replication inhibitor)
